PIP(16:0/22:5(7Z,10Z,13Z,16Z,19Z))
Homo sapiens, Harmonizome dataset HMDB Metabolites of Enzymes

Link: http://www.hmdb.ca/metabolites/HMDB09938
Set type: metabolite
Association: protein-metabolite associations by manual literature curation
Measurement: association by literature curation

Genes (80):
ACAP1, ASAP1, ATP10A, ATP10B, ATP10D, ATP11A, ATP11B, ATP11C, ATP8A1, ATP8A2, ATP8B1, ATP8B2, ATP8B3, ATP8B4, ATP9A, CAVIN2, INPP5D, INPPL1, PIGA, PIGB, PIGC, PIGF, PIGG, PIGH, PIGL,
PIGM, PIGN, PIGO, PIGQ, PIGS, PIGT, PIGU, PIGV, PIGW, PIGX, PIGY, PIGZ, PIK3C3, PIK3CA, PIK3CB, PIK3CD, PIK3CG, PIP4P1, PIP4P2, PISD, PITPNA, PITPNB, PITPNC1, PITPNM1, PITPNM2,
PITPNM3, PLA1A, PLCB1, PLCB2, PLCB3, PLCB4, PLCD1, PLCD3, PLCD4, PLCE1, PLCG1, PLCG2, PLCH1, PLCH2, PLCXD1, PLCXD2, PLCXD3, PLCZ1, PLEKHA8, PLSCR1, PLSCR2, PLSCR3, PLSCR4, PLSCR5, PLTP,
PREX1, PTDSS1, PTDSS2, PTEN, TPTE2
